# microtubule cytoskeleton organization

Organism: Macaca mulatta
Source: Gene Ontology annotations
Aspect: biological process
Further genes annotated only to more specific terms: 368
Evidence codes: IBA biological aspect of ancestor; IEA electronic annotation

A process that is carried out at the cellular level which results in the assembly, arrangement of constituent parts, or disassembly of cytoskeletal structures comprising microtubules and their associated proteins.

Genes annotated directly (2):
- EML1 (EMAP like 1): involved in, IEA; IBA
- TBCE (tubulin folding cofactor E): involved in, IEA; IBA

Genes annotated directly: involved in, IBA; IEA (15):
MAP1A MARK4 SPATA7 CCDC170 ATXN7 PRC1 CCDC8 OBSL1 TUBD1 MAP1S MAP1B MAP2 TUBB3 CSTPP1 TUBE1

Genes annotated directly: involved in, IBA (45):
- TOGARAM1 (TOG array regulator of axonemal microtubules 1)
- CDC14B (cell division cycle 14B)
- TBCC (tubulin folding cofactor C)
- TUBB4A (tubulin beta 4A class IVa)
- DCLK2 (doublecortin like kinase 2)
- TTLL4 (tubulin tyrosine ligase like 4)
- HAUS6 (HAUS augmin like complex subunit 6)
- TTLL7 (tubulin tyrosine ligase like 7)
- TUBB1 (tubulin beta 1 class VI)
- KIFBP (kinesin family binding protein)
- A0A1D5R806
- SIK3 (SIK family kinase 3)
- DYNC1LI2 (dynein cytoplasmic 1 light intermediate chain 2)
- PARD3B (par-3 family cell polarity regulator beta)
- DYNC1LI1 (dynein cytoplasmic 1 light intermediate chain 1)
- CGN (cingulin)
- TUBAL3 (tubulin alpha like 3)
- TXNDC9 (thioredoxin domain containing 9)
- CDC14A (cell division cycle 14A)
- CALML6 (calmodulin like 6)
- A0A1D5QZ85
- MARK3 (microtubule affinity regulating kinase 3)
- TBCD (tubulin folding cofactor D)
- EML2 (EMAP like 2)
- MARK2 (microtubule affinity regulating kinase 2)
- TUBB6 (tubulin beta 6 class V)
- EML3 (EMAP like 3)
- TUBB2B
- CALML5 (calmodulin like 5)
- ATAT1 (alpha tubulin acetyltransferase 1)
- CETN1 (centrin 1)
- TTLL11 (tubulin tyrosine ligase like 11)
- CALM1 (calmodulin 1)
- TTLL2 (tubulin tyrosine ligase like 2)
- LOC710110 (tubulin alpha-1C chain)
- PPP2R3C (protein phosphatase 2 regulatory subunit B''gamma)
- A0A5F8ANS3
- CDC14C (cell division cycle 14C)
- TOGARAM2 (TOG array regulator of axonemal microtubules 2)
- CETN2 (centrin 2)
- PARD3 (par-3 family cell polarity regulator)
- TTLL9 (tubulin tyrosine ligase like 9)
- TUBB (tubulin beta class I)
- MAP4 (microtubule associated protein 4)
- EML4 (EMAP like 4)

Genes annotated directly: involved in, IEA (45):
NUSAP1 MAP7D2 CFAP100 UXT TUBA4A TAOK1 CDK5RAP2 FER TUBGCP2 GAS2L3 PCNT APC2 TUBGCP4 MAP6 ZPR1 CAMSAP3 DOCK7 TTLL1 TUBGCP5 BBS4 TEDC2 KIF2A CAMSAP1 MAP7D1 AURKA
TUBGCP6 TEDC1 CUL7 MAP6D1 DISC1 SSNA1 TPGS1 PHLDB2 DST SPAST MAP7 MAP7D3 TUBGCP3 CAMSAP2 TPGS2 NAV3 ULK4 KNSTRN TTBK2 CUL9

Identifier: GO:0000226
Synonyms: microtubule cytoskeleton organisation
Parent terms: is a cytoskeleton organization; is a microtubule-based process
Child terms with annotated genes: microtubule bundle formation (111); microtubule nucleation (25); spindle organization (145); modulation of microtubule cytoskeleton involved in cerebral cortex radial glia guided migration (3); establishment or maintenance of microtubule cytoskeleton polarity (7); microtubule organizing center organization (89); microtubule polymerization or depolymerization (51); cytoplasmic microtubule organization (56); microtubule anchoring (25); microtubule severing (8); establishment of spindle localization (40); microtubule cytoskeleton organization involved in establishment of planar polarity (2); microtubule cytoskeleton organization involved in mitosis (112)
